microRNA set: regulation of gene silencing by miRNA
Species: Homo sapiens
Database: miEAA, miRPathDB GO Biological process mature

microRNAs (24):
hsa-let-7a-5p hsa-let-7b-5p hsa-miR-1-3p hsa-miR-125a-5p hsa-miR-125b-5p hsa-miR-130a-3p hsa-miR-130b-3p hsa-miR-133b hsa-miR-145-5p hsa-miR-15b-5p hsa-miR-218-5p hsa-miR-29b-3p hsa-miR-31-3p hsa-miR-3170 hsa-miR-324-5p hsa-miR-34a-3p hsa-miR-34a-5p hsa-miR-423-3p hsa-miR-548e-5p hsa-miR-574-3p hsa-miR-652-3p hsa-miR-6855-5p hsa-miR-93-5p hsa-miR-96-5p
